Organism: Homo sapiens
Source: LncTarD

Positively regulated targets (2):
- LINC00511 (long independently transcribed non-coding RNA 511): Estrogen-receptor negative breast cancer, transcriptional regulation, cell proliferation(+);apoptosis process(-);cell growth(+);; PMID 31395854
- SLC2A1-DT (SLC2A1 divergent transcript): Lung adenocarcinoma, interact with protein, cell proliferation(-); PMID 33580997

Regulator (lncRNA or gene): TFAP2A (transcription factor AP-2 alpha)
